Organism: Mus musculus
Source: miEAA, TransmiR Transcription factors precursor

microRNAs (55):
mmu-mir-12197, mmu-mir-3083b, mmu-mir-707, mmu-mir-532, mmu-mir-8120, mmu-mir-6988, mmu-mir-1950, mmu-mir-6977, mmu-mir-7059, mmu-mir-188, mmu-mir-7688, mmu-mir-7029, mmu-mir-12192, mmu-mir-324, mmu-mir-6954, mmu-mir-3082, mmu-mir-8101, mmu-mir-700, mmu-mir-12193, mmu-mir-6418, mmu-mir-8115, mmu-mir-3473d, mmu-mir-466j, mmu-let-7i, mmu-mir-101c,
mmu-mir-3064, mmu-mir-7235, mmu-mir-7085, mmu-mir-7058, mmu-mir-5619, mmu-mir-199a-1, mmu-mir-32, mmu-mir-378a, mmu-mir-7663, mmu-mir-6396, mmu-mir-126a, mmu-mir-331, mmu-mir-7669, mmu-mir-12188, mmu-mir-3095, mmu-mir-5113, mmu-mir-6999, mmu-mir-140, mmu-mir-6351, mmu-mir-1956, mmu-mir-1893, mmu-mir-5121, mmu-mir-6908, mmu-mir-484, mmu-mir-1981,
mmu-mir-5103, mmu-mir-615, mmu-mir-6993, mmu-mir-6961, mmu-mir-3971

microRNA set: Tfe3
